PMC8168470-Table 5.xlsx-Casp-4 GSDMD up-GSE50096-muscle2w
Homo sapiens, Enrichr library Rummagene signatures

Study: PMC8168470, GSE50096
Set type: gene sets mined from supplementary tables of open-access papers
Resource: https://rummagene.com/

Labelled up (11):
LYN CAPG FGL2 GALM ANXA4 LMNA ALDOC MMP9 ECM1 GSTO1 TIMP2
